Organism: Homo sapiens
Source: ChEA3, ARCHS4 co-expression library
Content: the 300 genes whose expression follows the factor's most closely across public RNA-seq samples

Co-expressed genes (300):
POU5F1B, CSNK1G2P1, LARP7, SNRPF, SLC35G6, PDCD5P1, AARS1P1, SLIRP, HESX1, NDUFB4, PTMA, POLR3G, FBXO16, RPL36A, SLX9P1, SNRPD1, BOLA2B, ERVMER34-1, HSPE1, USP44, COX5B, TIMM13, SLC16A1, MT-ATP8, VRTN,
NDUFS5, TIMM8B, RPL39L, KNOP1, SNRPD3, RPL41, RBPMS2, CNMD, TERF1, RPL37A, ATP5MF, GAR1, ATP5ME, SEPHS1, ZIC5, SEPHS2P1, SNRPG, MRPS21, TMA7, JARID2, CECR2, L1TD1, CYP2S1, CDC25A, NMRK2,
NCALD, MT-CO2, RPL7AP33, KISS1R, RPL35A, CHCHD1, PDSS1P2, SEMA6A, NDUFAB1, BOLA3, POLR2F, TCF7L1, TMEM258, RPS23, GCSH, UQCC5, RPL36, UQCRH, COX7C, NOP10, SOX18, TOMM7, TOMM6, FOXD3, SSB,
MIS18A, SNRPC, MT-CO3, RPS19, RPL12P23, EIF2S2, TBCA, DEFB133, ROMO1, IFNA12P, ATP5MK, COA6, RPL23, COX6A2, PABPN1, HHLA1, RPS10, CKMT2, RPS8, CENPW, LSM6, MND1, COX17, RPLP1, COPS9,
FZD7, ZNRF1, RPL14P5, RPL38, TCAP, UQCRB, TRMT112, MZT1P2, MB, COXFA4, COX6B1, SSBP1, H3-3A, OR10G3, GADD45GIP1, TRIM54, PDAP1, CNIH4, RPF2, CKS1B, RPS29, UBL5, TNNT1, PFDN4, PPP1R1A,
ATP5IF1, LIN28A, SEM1, BCL2L12, DNAJC19, MRPL20, MRPL21, NDUFA3, KLHL34, CHCHD10, SNRPB2, PGAM2, DHFR, ANKRD18CP, SNRPE, SYPL2, HSPB6, RPS28, TXNDC17, PCLAF, ASB10, NMU, MRPL51, RPS20, HSPA12B,
RPL31P59, LSM3, ZFP42, CYCSP35, PDCD5, NSUN5P2, POLR2I, FITM1, CKM, MALSU1, DPY30, COX6A1, ACTA1, PERM1, SCN4A, CCM2L, RAN, RPS13, LMOD2, GMNN, OR8F1P, DHRS7C, HNRNPD, MRPL36, PSIP1,
CKS2, LDB3, SRL, ATP5MG, RAD54L, EIF5AL1, SEMA6C, COPS7B, FKBP3, TNNC2, EIF5B, DUT, CIMIP2A, GLRX2, KLHL38, VASH2, RPL3L, SETP22, ENY2, SLC25A6P6, MAD2L1, DPPA4, SOX2, APELA, MT-ND1,
TNNC1, PIN4, OR7E12P, SNRNP25, ATP5PO, PGP, MYL3, SDCBP2P1, SERF1B, ELOB, UGP2, JADE1, PTCHD3P3, MYLK2, DUSP13B, MRPL12, RPS26, KBTBD13, SMCO1, CSRP3, RPL35, FHL3, MYOZ3, RPL36AP26, RASIP1,
RPS14, TMEM52, NPIPB7, TRDN, NDUFA6, C13orf42, SLN, RPS21, TMEM200B, PTP4A3, TRIM6, HOMER1, SMARCC1, HDDC2, LSM5, TMOD4, CRIPTO, RND2, PLPP7, SH2D7, ROR1, TRIM71, HNRNPAB, LSMEM2, NLGN4X,
ENO3, TNNI2, PET100, CBX1, MYOZ1, TXNL4A, HIC2, FBP2, SNURF, NDUFC2-KCTD14, LAPTM4B, ADSS1, COX5A, RPS15, ANKRD23, JPH1, MYADML2, IGLVI-56, EIF1AX, ABRACL, ACTN3, POLR2L, NDUFA2, VN1R71P, CCNE1,
ATP5MC2, CTBP2, FABP3, ACTN2, PYGM, SMTNL2, UBAC1, SMPX, GINS2, POP7, SF3B5, CASQ1, LRRC14B, NDUFB1, EIF3K, ABHD12B, CABS1, GPIHBP1, CLCN1, ZNF281, MYOM2, H2AZ1, HMGB3, GPATCH4, COQ8A

Transcription factor: TCF15 (transcription factor 15)
